# negative regulation of transposition (GO:0010529)

Organism: Homo sapiens
Source: miEAA, GO Annotations indirect mature

microRNAs (286):
hsa-miR-6744-5p hsa-miR-6883-5p hsa-miR-5693 hsa-miR-4645-5p hsa-miR-1976 hsa-miR-4692 hsa-miR-4294 hsa-miR-6829-3p hsa-miR-3184-5p hsa-miR-7977 hsa-miR-4753-3p hsa-miR-6781-5p hsa-miR-1273h-5p hsa-miR-5587-3p hsa-miR-6727-3p hsa-miR-6500-3p hsa-miR-16-5p hsa-miR-125a-5p hsa-miR-3674 hsa-miR-4283 hsa-miR-1468-3p hsa-miR-1227-3p hsa-miR-1910-3p hsa-miR-3613-3p hsa-miR-3120-5p
hsa-miR-887-5p hsa-miR-363-5p hsa-miR-222-3p hsa-miR-6813-5p hsa-miR-6779-5p hsa-miR-4768-5p hsa-miR-8073 hsa-miR-365a-3p hsa-miR-548ac hsa-miR-592 hsa-miR-6130 hsa-miR-5008-5p hsa-miR-3065-5p hsa-miR-4487 hsa-miR-4757-5p hsa-miR-6790-3p hsa-miR-6504-5p hsa-miR-126-5p hsa-miR-1229-3p hsa-miR-128-2-5p hsa-miR-221-3p hsa-miR-383-3p hsa-miR-6788-5p hsa-miR-4510 hsa-miR-5003-5p
hsa-miR-548aa hsa-miR-6127 hsa-miR-3667-5p hsa-miR-6864-3p hsa-miR-32-5p hsa-miR-455-3p hsa-miR-6877-5p hsa-miR-30c-2-3p hsa-miR-548ap-3p hsa-miR-208b-3p hsa-miR-574-5p hsa-miR-744-3p hsa-miR-520g-3p hsa-miR-6849-3p hsa-miR-24-3p hsa-miR-548d-3p hsa-miR-25-3p hsa-miR-519d-3p hsa-miR-6085 hsa-miR-6888-3p hsa-miR-5011-5p hsa-miR-6516-5p hsa-miR-4666a-5p hsa-miR-515-3p hsa-miR-6817-3p
hsa-miR-3658 hsa-miR-8485 hsa-miR-1304-3p hsa-miR-367-5p hsa-miR-664a-5p hsa-miR-4693-3p hsa-miR-6512-5p hsa-miR-4433b-3p hsa-miR-520h hsa-miR-153-5p hsa-miR-129-5p hsa-miR-1250-3p hsa-miR-4329 hsa-miR-3664-5p hsa-miR-373-3p hsa-miR-8068 hsa-miR-3165 hsa-miR-6873-3p hsa-miR-6878-3p hsa-miR-6799-5p hsa-miR-149-3p hsa-miR-410-3p hsa-miR-4707-5p hsa-miR-4464 hsa-miR-1306-5p
hsa-miR-6513-5p hsa-miR-212-5p hsa-miR-6747-3p hsa-miR-6133 hsa-miR-4290 hsa-miR-3689a-3p hsa-miR-128-1-5p hsa-miR-186-5p hsa-miR-6744-3p hsa-miR-1227-5p hsa-miR-3665 hsa-miR-4768-3p hsa-miR-6785-5p hsa-miR-106a-5p hsa-miR-3160-3p hsa-miR-6782-5p hsa-miR-3689b-3p hsa-miR-4325 hsa-miR-548h-3p hsa-miR-4794 hsa-miR-640 hsa-miR-208a-3p hsa-let-7a-3p hsa-miR-4732-5p hsa-miR-6791-3p
hsa-miR-3621 hsa-miR-6501-5p hsa-miR-6745 hsa-miR-218-5p hsa-miR-6731-5p hsa-miR-4437 hsa-miR-3145-5p hsa-miR-93-5p hsa-miR-6072 hsa-miR-6089 hsa-miR-185-5p hsa-miR-452-3p hsa-miR-3163 hsa-miR-4722-3p hsa-miR-1911-3p hsa-miR-3616-5p hsa-miR-8055 hsa-miR-6780a-5p hsa-miR-4275 hsa-miR-6780b-5p hsa-miR-590-3p hsa-miR-7515 hsa-miR-7106-5p hsa-miR-548f-5p hsa-miR-3122
hsa-miR-4673 hsa-miR-504-3p hsa-miR-6783-5p hsa-miR-122-5p hsa-miR-3151-5p hsa-miR-660-3p hsa-miR-3689c hsa-miR-496 hsa-miR-6832-5p hsa-miR-483-5p hsa-miR-367-3p hsa-miR-519e-3p hsa-miR-3162-5p hsa-miR-363-3p hsa-miR-548g-5p hsa-miR-3934-5p hsa-miR-4433a-3p hsa-miR-4775 hsa-miR-378a-5p hsa-miR-519d-5p hsa-miR-20a-5p hsa-miR-1267 hsa-miR-6720-5p hsa-miR-20b-5p hsa-miR-3064-5p
hsa-miR-125b-5p hsa-miR-4489 hsa-miR-3664-3p hsa-miR-7845-5p hsa-miR-7109-3p hsa-miR-3913-5p hsa-miR-5580-3p hsa-miR-558 hsa-miR-34b-3p hsa-miR-3135b hsa-miR-6499-3p hsa-miR-3936 hsa-miR-375-3p hsa-miR-6864-5p hsa-miR-665 hsa-miR-93-3p hsa-miR-3672 hsa-miR-4524a-3p hsa-miR-6845-5p hsa-miR-455-5p hsa-miR-6760-5p hsa-miR-4306 hsa-miR-497-3p hsa-miR-4644 hsa-miR-6848-3p
hsa-miR-526b-3p hsa-miR-4430 hsa-miR-30c-1-3p hsa-miR-6763-3p hsa-miR-365b-3p hsa-miR-193b-3p hsa-miR-221-5p hsa-miR-3614-5p hsa-miR-149-5p hsa-miR-1307-3p hsa-miR-4524b-3p hsa-miR-5186 hsa-miR-3126-3p hsa-miR-335-5p hsa-miR-4725-3p hsa-miR-508-5p hsa-miR-423-5p hsa-miR-548bb-3p hsa-miR-3924 hsa-miR-143-5p hsa-miR-17-5p hsa-miR-155-5p hsa-miR-550b-2-5p hsa-miR-3652 hsa-miR-6794-3p
hsa-miR-573 hsa-miR-6809-3p hsa-miR-657 hsa-miR-4640-5p hsa-miR-4795-5p hsa-miR-3179 hsa-miR-7703 hsa-miR-5000-5p hsa-miR-548x-5p hsa-miR-7110-3p hsa-miR-15a-5p hsa-miR-6843-3p hsa-miR-6511a-5p hsa-miR-4726-5p hsa-miR-185-3p hsa-miR-6891-3p hsa-miR-6873-5p hsa-miR-6512-3p hsa-miR-548aj-5p hsa-miR-548z hsa-miR-4423-5p hsa-miR-593-5p hsa-miR-124-3p hsa-miR-597-5p hsa-miR-764
hsa-miR-4271 hsa-miR-766-3p hsa-miR-1277-5p hsa-miR-33b-3p hsa-miR-548ao-3p hsa-miR-8085 hsa-miR-4639-3p hsa-miR-6762-5p hsa-miR-4638-5p hsa-miR-499a-5p hsa-miR-6884-5p hsa-miR-4795-3p hsa-miR-485-5p hsa-miR-6821-3p hsa-miR-548t-3p hsa-miR-125a-3p hsa-miR-30b-3p hsa-miR-4779 hsa-miR-5192 hsa-miR-19b-3p hsa-miR-548aw hsa-miR-4728-5p hsa-miR-34a-5p hsa-miR-6129 hsa-miR-3934-3p
hsa-miR-106b-5p hsa-miR-4284 hsa-miR-92a-3p hsa-miR-5087 hsa-miR-4514 hsa-miR-450a-1-3p hsa-miR-6833-3p hsa-miR-3675-5p hsa-miR-4748 hsa-miR-92b-3p hsa-miR-190a-3p
